GO term: negative regulation of monocyte activation
Species: Bos taurus
Database: Gene Ontology annotations
Description: Any process that stops, prevents or reduces the frequency, rate or extent of monocyte activation.
Identifier: GO:0150102
Synonyms: repression of monocyte activation
Parent terms: is a negative regulation of leukocyte activation
Regulates: negatively regulates monocyte activation
Aspect: biological process
Evidence codes: IEA electronic annotation

Genes annotated directly (1):
- FN1 (fibronectin 1): involved in, IEA
